transmedullary neuron ChaTmnew1
Drosophila melanogaster, Alliance of Genome Resources curated wild-type expression

Transmedullary neuron that terminates in lobula layers 5 and 6. It also has arborizations in medulla layers M4, M5, M6 and M7. It is a cholinergic neuron (Varija Raghu et al., 2011).

Identifier: FBbt:00110077
Synonyms: ChaTmnew1
Parent terms: is a transmedullary neuron; is a adult cholinergic neuron

Genes expressed here (1):
- ChAT (Choline acetyltransferase): (adult stage, in situ reporter) PMID:21120933
